regulation of cardiac muscle cell action potential (GO:0098901)
Mus musculus, miEAA, GO Annotations indirect mature

microRNAs (28):
mmu-miR-466m-3p, mmu-miR-669f-3p, mmu-miR-344d-3p, mmu-miR-466p-3p, mmu-miR-3470a, mmu-miR-1a-3p, mmu-miR-146a-3p, mmu-miR-145a-5p, mmu-miR-30e-5p, mmu-miR-1b-5p, mmu-miR-369-3p, mmu-miR-467f, mmu-miR-466a-3p, mmu-miR-467g, mmu-miR-344e-3p, mmu-miR-374b-5p, mmu-miR-7b-5p, mmu-miR-466f-3p, mmu-miR-146a-5p, mmu-miR-471-5p, mmu-miR-466d-3p, mmu-miR-466o-3p, mmu-miR-297b-3p, mmu-miR-24-3p, mmu-miR-466e-3p,
mmu-miR-410-3p, mmu-miR-466c-3p, mmu-miR-466b-3p
